Organism: Mus musculus (genes given as human orthologs)
Source: Harmonizome dataset Allen Brain Atlas Adult Mouse Brain Tissue Gene Expression Profiles
Set type: tissue
Association: gene-tissue associations by differential expression of gene across tissues
Measurement: gene expression by in situ hybridization

High expression (388):
HEATR3, GPI, ATRIP, ORC1, SLC14A2, PPP1R3B, PITX3, ARC, OR13A1, CPXCR1, OR9Q1, TRIB1, SKA1, ATP1A1, MAPK10, SUN1, PDLIM1, PTK2, PRCP, IFITM5, CCN1, TET3, IER5, GPA33, ZRANB3,
OR2AG1, IL23A, SLC6A16, PCDHGB3, RELL1, MSRB1, DTD2, BOLL, SCN1B, SEMA3G, MAST3, OR6F1, ANG, MPHOSPH6, PIP5K1C, GGN, GDF7, LARGE2, SHCBP1L, HOXD12, E2F8, HMGCR, GPHB5, POP4, NUDT17,
IPMK, ELL2, OR14J1, CD34, TNMD, IL17RA, ZCRB1, NDFIP2, TANC2, ALDOA, ARSK, PCDHA10, NSMCE4A, MED14, DPY19L1, NRARP, MYL4, NCALD, LIMCH1, GNPNAT1, ZMIZ2, ZNF592, STX1B, ARL4D, SHMT2,
COX20, ADAMTS9, WDR62, POLD3, NDUFAF8, CASZ1, UBXN2B, NR4A3, BTBD8, USP2, SLC60A1, ITPRIP, DHH, ALDH3A2, GXYLT2, OR4K2, PIP4K2A, RTF2, HSD17B4, CNOT7, KCNIP3, SUMO2, INTS7, DYNC2I1, TPGS2,
SH3BP5L, PHF21B, GSC2, YRDC, NMRK2, POLI, PKNOX2, UBE2I, MYO1F, SOX18, OR2T1, FOS, IGFBP4, BANP, ASAP1, SRA1, DHX16, DENND5B, OR10J5, ATP8B2, FMR1, LAMC2, IFI35, RBBP4, DYNLT5,
DLL4, MSANTD3, GNG12, IGSF9B, FBXL16, ZNF426, GZMA, ZNF846, FRMD6, LY6E, PPID, CDH12, MAP3K5, SCGB1A1, SASH3, B9D2, KLHL41, SPIB, MYBL1, GALE, ACTG2, TDRD1, FLRT1, SEH1L, KLF9,
ZNF800, KBTBD2, HS3ST2, WDR54, PCNA, UNC50, EXOC3L4, TMEM200A, SETD3, OSBPL10, YPEL3, DNAH14, SFRP5, TRDMT1, NT5C2, GATD1, CCAR2, IGFN1, THBS4, MGAM, ST6GALNAC6, DTWD1, SEMA3E, SLCO4C1, HOXC10,
YEATS4, ZBTB43, TRPV2, CUEDC1, CLDN9, FAM3C, GALNT9, CHMP7, PCDHA12, ZNF408, NCKAP1L, GLB1L2, PAMR1, FBRSL1, KHDRBS3, ACSM5, NME4, MIMS2, TBR1, B3GALT1, TMEM44, DIRAS2, ANKS1B, ETV5, PCDHB4,
ZNF606, HACL2, NSL1, WDR4, CYYR1, OR8H1, SATB2, OR6A2, IRF5, MALL, ACTR1B, GRAMD1B, EGR3, HSPG2, ZNF326, QRFPR, ZBTB45, NR4A1, SYTL2, KLHDC3, CRX, CLSTN2, OCSTAMP, ZNF226, HKDC1,
GCM2, LPAR5, PSMD3, BNIP3L, MIEF1, ABCB6, LPCAT4, VIPR1, HS6ST3, TERF2, SSTR4, SLC35B3, MIDN, SDF2L1, CATSPERD, XKR7, FHIP1B, PRRG3, INS, MYLK3, PEX11A, RAB11FIP4, BHLHE40, DDX19A, PFKP,
TAF9, WNK4, FBXL20, ANKRD33B, ORC6, HDAC4, SORCS1, ACAD10, RNF24, CPS1, FEZF2, ZPLD1, CSNK1G3, STX11, VOPP1, APH1A, STARD3, TESMIN, TSEN34, DIO2, BRINP3, ADAMTS8, GPR162, GALNT7, EPHB6,
MATR3, KRT34, R3HDM2, KCTD17, PER1, PTGES3L, FGF5, PHC1, CDPF1, GDNF, SHISA4, EFR3A, CHSY3, ZNF655, REC114, PIN1, TLE4, TMEM178A, GABRG2, DUSP3, MVD, PDK1, VPS72, RPE65, LINGO1,
DPY30, ASXL3, NECAP2, ZNF239, SPMIP10, LAMB3, PTPN1, RAG1, RAB4B, DSC1, CHCHD5, NPNT, ADNP2, OXCT1, TRIM54, CYTH2, TNFAIP6, PLEKHG5, TMPRSS11E, ARL1, GPD2, SH3BP2, HUS1B, POU4F2, DTX2,
CDKL5, TBC1D24, CDC26, PABPN1L, ITGA8, SPRED2, SSMEM1, DNAI2, RAB28, ZNF507, UBTD2, PDE8B, EYA4, SNX12, HOXD13, ROCK2, KLF10, KNSTRN, CLIP2, LRATD2, BBLN, ICA1, B3GALT2, KCNK2, MARCHF9,
PLEKHO1, INTS13, GNL1, CCDC125, FAM20A, ARHGAP25, MICAL1, VIP, DOC2A, SLC9A3, PFKM, LAMTOR1, PPM1L, POLR2C, CHMP1A, PRRG1, COL5A1, ATP5F1D, HSD17B6, MEF2D, DUSP6, UBTD1, LARP4B, LRRTM3, FAM110C,
TIMM10B, TMEM151A, ADRB1, KRT80, GRM3, CCKBR, TMOD4, CREBBP, CEP20, LCLAT1, DNAJB9, NPTX1, ANKRD17

Low expression (461):
USP18, PPP1R27, BMX, GPX2, TFPI, RAB39A, ABCG2, ART4, PDGFRL, VAV1, CD69, SLC39A12, LRRC27, TGFBR2, PTPN13, ZNG1A, AVPR2, CDH17, GJB5, CHRM5, COL9A1, MOSPD1, ALOX5, PRDM6, TAPBP,
ENO4, BCLAF3, GSAP, CD177, ADAM28, APOOL, SPMAP2L, CIDEB, NDNF, PEBP4, MBD5, RELB, ZMPSTE24, CYP1B1, SCPEP1, PLXNB2, SREBF1, MTR, RLIG1, HAS1, RPP21, TLR7, TAS2R16, SKAP1, CCDC171,
WDR55, CHTF18, PDE8A, CAPN9, ENTPD2, BMP2K, MIA2, AUNIP, RBP3, ALDH16A1, ZNF780A, CNPY1, CDC50B, NAA80, KIF17, ARL14, GEMIN4, ELOF1, PJVK, KERA, STX18, ANGPTL4, EBP, C4orf51, CFTR,
ZBTB49, C16orf54, AHCYL2, TEX55, DNM2, TRARG1, TXNRD3, CCDC34, HNF4G, PANX3, SLC35A3, HBP1, LRAT, INSL5, SNED1, SULT1C3, SPP1, KCNG2, ECH1, CD74, GRXCR2, SDC4, SERPINA5, HOOK3, MAP3K19,
MACROD1, STYXL1, SIGLEC8, OAS1, SLC25A24, TIMP3, GPR149, ABCC12, SLC22A12, MYL9, SGPP1, TMEM106C, OR51T1, ZFAND2A, CREBZF, P2RY10, STAB1, NMU, FOXF1, OR52J3, GLRA1, ENOX2, SPAST, TAFA4, SARNP,
NOP9, JKAMP, CHD7, KRT26, ZNF217, SLC22A13, PLCB2, DCK, ADH7, ENKUR, KIAA0040, TCEA3, PDE3A, CYP2E1, TIGD3, CDH3, AXL, MGP, BEX3, CD5L, FAM169A, FIGN, TMIGD1, NOTCH4, MMP9,
ACTR5, PACRGL, DNAJC5G, AAR2, DNAJB4, PLD2, ATP11C, ZNF519, GNG7, GKAP1, UPK1B, MZT2A, ANKFN1, CDC42EP5, IQCF1, METRN, ZDHHC19, GALM, TRMT10A, REPS1, CREB3L1, CAMP, LETMD1, ZBTB41, TMPRSS11A,
TSSK1B, IGFBP3, DNAAF9, TMEM207, VPS50, UBLCP1, DPP6, FAM227A, CYP20A1, TMEM168, C19orf38, C11orf97, HBEGF, PCDHB14, TYK2, SLC67A2, MIP, SLC16A4, WDR46, POU2AF3, NOTCH2, SEC24C, MESD, APOE, ZC2HC1C,
FBXL21P, PIK3AP1, ANKRD2, DTD1, MCC, COL4A5, USP35, CLRN3, TMEM181, OSR2, PNP, TMEM17, ERI1, DSP, BMPR1B, BBOX1, SPAG1, TLR2, TMPRSS6, ODAD1, TAS2R60, COPA, ADHFE1, NODAL, CLEC14A,
SNTG2, ACY3, FFAR4, SRPRB, SLC25A32, IL17RC, SLC6A12, IGDCC4, CACNB2, KLK14, P2RX6, TMCO5A, LMOD2, SMS, SHROOM4, IGF2, SFRP2, CD320, CHRNE, LEO1, CUL4B, RPP30, AQP4, MYLK, PAQR3,
CACNG5, CEP120, APOA2, TMED10, MOGAT1, S100A6, NRG4, CLHC1, ABHD4, GPLD1, NHSL1, TMEM176A, SLC25A17, SRMS, PRMT6, HCK, CLEC10A, ISL1, CD300LG, ALS2, PARP9, YIPF7, POLA1, ISOC1, PPCDC,
PDE6H, LRCH1, LRRC14B, SHE, WFDC8, NANOG, ANKRD65, NMUR1, AMER1, ALPG, PATZ1, RTN4IP1, WBP2NL, SKIDA1, ASB12, ASCC2, SLA2, GP1BA, FAM217A, CTXN2, DCTD, EXOSC3, AXIN1, ZSCAN22, HCN3,
WDPCP, OMP, ARMCX6, LRSAM1, C10orf62, ZBTB7C, GPRC5B, FBXW10, FASTKD2, TREX1, CNIH1, RPL13, CRTAP, C9orf85, PALB2, DTNA, HPCAL1, MCPH1, RASSF2, MMP15, MRPL19, SLC38A10, CP, ISYNA1, PLCD1,
CLU, S100PBP, EIF3F, LYZ, CAPN5, SLC6A19, IFNLR1, CLDN2, CTF1, GPC5, CHORDC1, PLA2G4A, OSTC, SLC22A8, TMEM225, GLO1, CDKN3, ARMH1, CST3, PTAFR, SI, ACTN2, SLAMF7, ZNF454, PCBD1,
PAK2, GRHL2, HLA-DQA1, NEXN, STKLD1, PFN4, TTN, PIK3IP1, CARD9, DNAAF11, FCRL5, MRGPRX3, TAFA5, NOC3L, HAPSTR1, MROH6, DMWD, MCEMP1, FTCD, AGFG2, RIBC2, EPC1, HDDC2, BPIFB1, CCDC177,
SERPING1, NAT1, NPR1, ALKBH1, RASIP1, PTPN22, PPP4C, RFX6, ATOX1, MAPK3, AHSG, TRIM2, ANKUB1, PCYT2, SAMHD1, FIG4, PCDHB1, RBPJL, MYC, SLC16A9, KCTD4, C14orf119, KMT5C, GLI1, DBI,
MKNK1, MXRA8, AAMP, RPA2, PPIH, MS4A7, SLAMF9, TSHR, CDKAL1, HMGA1, NANOS3, KCNJ14, APOBEC3B, FASTKD5, NANS, LTBP1, SPAG16, TCTA, TGDS, BPIFA1, REC8, RAG2, ITPKB, MORN2, FBXL4,
SLC23A3, SPARC, CHPT1, EMC6, TYW5, STEAP4, MAB21L2, BCS1L, AIMP2, LIPI, ZNF518A, SCAPER, PAG1, PARP16, PLG, ACTL7B, CASP2, CDKN2A, MPND, RTKN2, TGIF2, MS4A3, TEX35, NUCB1, NSUN4,
TRAPPC5, NRIP2, MTARC1, FHDC1, ARL6IP6, ADGRF4, ATP11A, CCNE2, CXCL3, FAM216B, RPL8

Gene set: Primary visual area, layer 6a
